palatal shelf (part 3 of 3)
Mus musculus, Alliance of Genome Resources curated wild-type expression

Identifier: EMAPA:17362
Parent terms: part of maxillary process; part of upper jaw
Child terms with annotated genes: palatal shelf epithelium (213); palatal shelf mesenchyme (212); palatal rugae (50); palatine vasculature (3)
Aspect: anatomical structure

Genes expressed here, continued:
- Nr2f2 (nuclear receptor subfamily 2, group F, member 2): (TS22, RNA in situ) PMID:14681479
- Six2: (TS23, western) PMID:29218017; (TS22, western) PMID:29218017; 6 more
- Frk: (TS23, RNA in situ) PMID:21267068; (TS21, RT-PCR) PMID:24206222
- Slitrk3: (TS23, RNA in situ) PMID:21267068
- Aldh1a2 (aldehyde dehydrogenase family 1, subfamily A2): (TS22, RNA in situ) PMID:14681479
- Atp5pb: (TS22, RNA in situ) PMID:14681479
- Chd2: (TS22, RNA in situ) PMID:14681479
- Bcl11b: (TS22, immunohistochemistry) PMID:25511173
- Tbk1: (TS22, RNA in situ) PMID:14681479
- Slc20a1: (TS22, RNA in situ) PMID:14681479
- Aldh1a1: (TS22, RNA in situ) PMID:14681479
- Prkca (protein kinase C, alpha): (TS22, RNA in situ) PMID:14681479
- Ddx5: (TS22, RNA in situ) PMID:14681479
- Plau: (TS22, RNA in situ) PMID:14681479
- Dlx4: (TS22, RNA in situ) PMID:25954033; (TS21, RNA in situ) PMID:25954033
- Elk1: (TS22, RNA in situ) PMID:14681479
- Sucla2: (TS22, RNA in situ) PMID:14681479
- Tcf7: (TS21, RNA in situ) PMID:8223271; (TS22, RNA in situ) PMID:8223271; 1 more
- Wnt5a: (TS21, RT-PCR) PMID:34150743; (TS22, RNA in situ) PMID:14681479; 3 more
- Trim25: (TS22, RNA in situ) PMID:14681479
- Mmp2: (TS22, RT-PCR) PMID:10731089; (TS20, western) PMID:10731089; 4 more
- Bcat2: (TS22, RNA in situ) PMID:14681479
- Ntrk3: (TS22, RNA in situ) PMID:14681479
- Nr1d2: (TS22, RNA in situ) PMID:14681479
- Wnt10b: (TS22, RT-PCR) PMID:19598129; (TS22, RNA in situ) PMID:14681479; 1 more
- Grik1: (TS22, RNA in situ) PMID:14681479
- Rnf11: (TS22, RNA in situ) PMID:14681479; (TS20, RT-PCR) PMID:21574244
- Cfap97d2: (TS23, RNA in situ) PMID:21267068
- Shox2: (TS21, RNA in situ) PMID:41253813; (TS21, RNA in situ) PMID:33898467; 6 more
- Bco1: (TS22, RNA in situ) PMID:14681479
- Fbln1: (TS21, RNA in situ) PMID:8850569
- Foxm1: (TS22, RNA in situ) PMID:14681479
- Macroh2a1: (TS22, RNA in situ) PMID:14681479
- Trpv4: (TS23, RNA in situ) PMID:21267068
- Vcan (versican): (TS21, immunohistochemistry) PMID:26385570
- Mmp3 (matrix metallopeptidase 3): (TS20, RT-PCR) PMID:10731089; (TS22, RT-PCR) PMID:10731089; 4 more
- Zmat4: (TS23, RNA in situ) PMID:21267068
- Tgfbr2: (TS21, RT-PCR) PMID:27180663; (TS23, RNA in situ) PMID:8541216
- P4ha1: (TS22, RNA in situ) PMID:14681479; (TS21, RT-PCR) PMID:30121012
- Fh1: (TS22, RNA in situ) PMID:14681479
- Tyms: (TS22, RNA in situ) PMID:14681479
- Smap2: (TS20, RT-PCR) PMID:21574244
- G3bp1: (TS22, RNA in situ) PMID:14681479
- Etv6 (ets variant 6): (TS22, RNA in situ) PMID:14681479
- Srgap3: (TS22, RNA in situ) PMID:14681479
- Irx1: (TS22, RNA in situ) PMID:14681479
- Notch2: (TS21, RT-PCR) PMID:34150743; (TS20, RNA in situ) PMID:11731257
- Ptbp2: (TS22, RNA in situ) PMID:14681479
- Map2k6: (TS22, RNA in situ) PMID:14681479
- Adcy7: (TS22, RNA in situ) PMID:14681479
- Dkk1: (TS23, RNA in situ) PMID:21267068
- Sv2b: (TS22, RNA in situ) PMID:14681479
- Adsl: (TS22, RNA in situ) PMID:14681479
- Mmp7: (TS21, RT-PCR) PMID:10731089; (TS20, RT-PCR) PMID:10731089; 1 more
- Ywhag: (TS22, RNA in situ) PMID:14681479
- Nfix (nuclear factor I/X): (TS22, RNA in situ) PMID:14681479
- Ifit1: (TS22, RNA in situ) PMID:14681479
- Snw1 (SNW domain containing 1): (TS22, RNA in situ) PMID:14681479
- Cited2: (TS22, RNA in situ) PMID:14681479
- Plpp3: (TS23, RNA in situ) PMID:21267068; (TS22, RNA in situ) PMID:14681479
- Sfrp2 (secreted frizzled-related protein 2): (TS22, RNA in situ) PMID:14681479
- Polr3k: (TS22, RNA in situ) PMID:14681479
- Wnt4: (TS22, RNA in situ) PMID:14681479; (TS21, RT-PCR) PMID:19598129; 2 more
- Foxc2 (forkhead box C2): (TS19, RNA in situ) PMID:9409679
- Gars1: (TS22, RNA in situ) PMID:14681479
- Pde4d: (TS22, RNA in situ) PMID:14681479
- Twf1 (twinfilin actin binding protein 1): (TS22, RNA in situ) PMID:14681479
- Tkt (transketolase): (TS22, RNA in situ) PMID:14681479
- Gusb: (TS22, RNA in situ) PMID:14681479
- Efna2: (TS22, RNA in situ) PMID:14681479
- Fgf10: (TS21, RNA in situ) PMID:22972661; (TS21, RNA in situ) PMID:18948417; 6 more
- Cdk4: (TS22, RNA in situ) PMID:14681479
- Cd81: (TS22, RNA in situ) PMID:14681479
- Hhip: (TS23, RNA in situ) PMID:21267068
- Asb4: (TS22, RNA in situ) PMID:14681479
- Dlx1 (distal-less homeobox 1): (TS21, RT-PCR) PMID:31340933; (TS22, RT-PCR) PMID:31340933
- Adcy1: (TS22, RNA in situ) PMID:14681479
- Sirt5: (TS22, RT-PCR) PMID:20506229
- Mtap: (TS22, RNA in situ) PMID:14681479
- D16Ertd472e: (TS22, RNA in situ) PMID:14681479
- Twist1: (TS21, RNA in situ) PMID:23424071; (TS22, western) PMID:23424071; 1 more
- Lrp5: (TS22, RNA in situ) PMID:17953485; (TS22, RNA in situ) PMID:14681479
- Has3: (TS21, RT-PCR) PMID:36358989
- Amd2: (TS22, RNA in situ) PMID:14681479
- Spry1: (TS21, RT-PCR) PMID:34150743
- Trp53bp2: (TS22, RNA in situ) PMID:14681479
- Nrtn: (TS22, RNA in situ) PMID:14681479
- Mdk: (TS22, RNA in situ) PMID:14681479
- Rspo2: (TS23, RNA in situ) PMID:17035101
- Col18a1: (TS22, RNA in situ) PMID:14681479
- Foxp2: (TS23, RNA in situ) PMID:21267068
- Sfn: (TS21, RT-PCR) PMID:17177285; (TS22, RNA in situ) PMID:14681479; 3 more
- Ezh2: (TS21, western) PMID:35212626; (TS21, immunohistochemistry) PMID:35212626
- Creb5: (TS21, RT-PCR) PMID:33898467; (TS21, RNA in situ) PMID:33898467
- Nfrkb (nuclear factor related to kappa B binding protein): (TS22, RNA in situ) PMID:14681479
- Tbx15: (TS21, RT-PCR) PMID:33898467; (TS21, RNA in situ) PMID:33898467
- Eya1: (TS21, RNA in situ) PMID:16990542
- Tnfrsf19: (TS23, RNA in situ) PMID:21267068; (TS20, RNA in situ) PMID:12972005
- Pdk1: (TS22, RNA in situ) PMID:14681479
- Lsamp: (TS22, RNA in situ) PMID:14681479
- Sdhd: (TS22, RNA in situ) PMID:14681479
- Cdk1: (TS22, RNA in situ) PMID:14681479
- Alx4: (TS22, RNA in situ) PMID:14681479
- Crat: (TS22, RNA in situ) PMID:14681479
- Alg2: (TS22, RNA in situ) PMID:14681479
- Fgfr3: (TS22, RNA in situ) PMID:14681479
- Zfp423: (TS22, RNA in situ) PMID:17953485; (TS22, RNA in situ) PMID:14681479
- Pgam1 (phosphoglycerate mutase 1): (TS22, RNA in situ) PMID:14681479
- Kpna4: (TS22, RNA in situ) PMID:14681479
- Ephb2: (TS22, RNA in situ) PMID:14681479; (TS21, immunohistochemistry) PMID:20844017
- Pip5k1a: (TS22, RNA in situ) PMID:14681479
- Rars1: (TS22, RNA in situ) PMID:14681479
- Tcf7l2: (TS21, western) PMID:36358989
- Map4k3: (TS22, RNA in situ) PMID:14681479
- Yars1: (TS22, RNA in situ) PMID:14681479
- Slit2: (TS22, RNA in situ) PMID:14681479
- Marcksl1: (TS22, RNA in situ) PMID:14681479
- Tmem50b: (TS22, RNA in situ) PMID:14681479
- Mir140: (TS21, RNA in situ) PMID:22012839; (TS22, RNA in situ) PMID:22012839; 2 more
- Cldn8 (claudin 8): (TS22, RNA in situ) PMID:14681479
- Ube4b: (TS22, RNA in situ) PMID:14681479
- Mvk: (TS22, RNA in situ) PMID:14681479
- Spred2: (TS21, knock-in reporter) PMID:20882678; (TS20, knock-in reporter) PMID:20882678
- Axin1: (TS21, RT-PCR) PMID:34150743
- Gfap: (TS22, RNA in situ) PMID:14681479
- Sp7: (TS23, immunohistochemistry) PMID:35212626; (TS21, RNA in situ) PMID:41253813; 2 more
- Smad5: (TS22, RNA in situ) PMID:14681479
- Coxfa4: (TS22, RNA in situ) PMID:14681479
- Mef2c: (TS22, RNA in situ) PMID:14681479
- Cdkn1c: (TS22, RNA in situ) PMID:14681479
- Nfe2l2: (TS22, RNA in situ) PMID:14681479
- Crebbp (CREB binding protein): (TS21, RT-PCR) PMID:11963968; (TS21, RT-PCR) PMID:17177285; 7 more
- Mid2: (TS22, RNA in situ) PMID:14681479
- Runx1t1: (TS22, RNA in situ) PMID:14681479
- Tars1: (TS22, RNA in situ) PMID:14681479
- Anpep: (TS22, RNA in situ) PMID:14681479
- Optn: (TS22, RNA in situ) PMID:17953485; (TS22, RNA in situ) PMID:14681479
- Pafah1b2: (TS22, RNA in situ) PMID:14681479
- Fbln7: (TS23, RNA in situ) PMID:21267068
- Bmp3: (TS21, RNA in situ) PMID:10716617; (TS23, RNA in situ) PMID:10716617; 2 more
- Cdh2: (TS22, RNA in situ) PMID:14681479
- Runx2: (TS22, immunohistochemistry) PMID:25511173; (TS21, RNA in situ) PMID:39831750; 5 more
- Son: (TS22, RNA in situ) PMID:14681479
- Sh3pxd2b: (TS23, RNA in situ) PMID:21267068
- Aspa: (TS22, RNA in situ) PMID:14681479
- Ivd: (TS22, RNA in situ) PMID:14681479
- Dlx2: (TS21, RT-PCR) PMID:31340933; (TS22, RT-PCR) PMID:31340933
- Papola: (TS22, RNA in situ) PMID:14681479
- Lss: (TS22, RNA in situ) PMID:14681479
- Tacr3: (TS22, RNA in situ) PMID:14681479
- Hars1 (histidyl-tRNA synthetase 1): (TS22, RNA in situ) PMID:14681479
- Rai14: (TS23, RNA in situ) PMID:21267068
- Per2 (period circadian clock 2): (TS22, RNA in situ) PMID:14681479
- Bmp2: (TS21, RT-PCR) PMID:34150743; (TS21, RNA in situ) PMID:18948417
- Dlst: (TS22, RNA in situ) PMID:14681479
- Arhgap5: (TS22, RNA in situ) PMID:17953485; (TS22, RNA in situ) PMID:14681479
- Pck2: (TS22, RNA in situ) PMID:14681479
- Pparg: (TS22, RNA in situ) PMID:14681479
- Gcnt2: (TS22, RNA in situ) PMID:14681479
- Ascl2: (TS23, RNA in situ) PMID:21267068
- Gnl3 (guanine nucleotide binding protein nucleolar 3): (TS23, RNA in situ) PMID:21267068
- Pou3f3: (TS22, RNA in situ) PMID:14681479; (TS23, RNA in situ) PMID:21267068
- Pdgfra: (TS22, RNA in situ) PMID:14681479
- Memo1: (TS23, knock-in reporter) PMID:26746790
- P4ha2: (TS21, RT-PCR) PMID:30121012
- Tomm70a: (TS22, RNA in situ) PMID:14681479
- Ncam2: (TS22, RNA in situ) PMID:14681479
- Mapk3: (TS21, western) PMID:42060361; (TS21, western) PMID:17177285; 4 more
- Pgk1: (TS22, RNA in situ) PMID:14681479
- Ptch1: (TS23, RNA in situ) PMID:34353359; (TS21, RNA in situ) PMID:20981831; 1 more
- Dnmt3b: (TS22, RNA in situ) PMID:14681479
- Ranbp9: (TS22, RT-PCR) PMID:20506229
- Wnt8a: (TS22, RNA in situ) PMID:14681479
- Smc4: (TS22, RNA in situ) PMID:14681479
- Gabrb1: (TS22, RNA in situ) PMID:17953485; (TS22, RNA in situ) PMID:14681479
- Sulf2: (TS20, RNA in situ) PMID:17593974
- Map2k3: (TS22, RNA in situ) PMID:14681479
- Ca12 (carbonic anhydrase 12): (TS22, RNA in situ) PMID:14681479
- Jarid2: (TS22, RNA in situ) PMID:14681479; (TS22, RT-PCR) PMID:20506229
- Ephb6: (TS22, RNA in situ) PMID:14681479
- Kifc5b: (TS22, RNA in situ) PMID:14681479
- Galk1: (TS22, RNA in situ) PMID:14681479
- Dtd1: (TS22, RNA in situ) PMID:14681479
- Mir666: (TS21, RNA in situ) PMID:27471470
- Slc16a3: (TS22, RNA in situ) PMID:14681479
- Nfia: (TS22, RNA in situ) PMID:14681479
- Rora: (TS22, RNA in situ) PMID:17953485; (TS22, RNA in situ) PMID:14681479
- Pnpo (pyridoxine 5'-phosphate oxidase): (TS22, RNA in situ) PMID:14681479
- Cxcl12: (TS22, RNA in situ) PMID:14681479
- Suclg1: (TS22, RNA in situ) PMID:14681479
- Nsd2: (TS22, western) PMID:25677622; (TS21, western) PMID:25677622; 7 more
- Sgpl1: (TS22, RNA in situ) PMID:14681479
- Col17a1: (TS22, RT-PCR) PMID:28604778
- Pcdh9: (TS22, RNA in situ) PMID:14681479
- Ogdh: (TS22, RNA in situ) PMID:14681479
- Lhx8: (TS22, RNA in situ) PMID:14681479
- Gpd2: (TS22, RNA in situ) PMID:14681479
- Neurog1: (TS22, RNA in situ) PMID:17953485
- Mgll: (TS22, RNA in situ) PMID:14681479
- Dkk4: (TS22, RNA in situ) PMID:14681479
- Pold1: (TS22, RNA in situ) PMID:14681479
- Tbx22: (TS22, RNA in situ) PMID:12374769; (TS19, RNA in situ) PMID:20845426; 6 more
- Rad54b: (TS23, immunohistochemistry) PMID:28232668; (TS22, RNA in situ) PMID:14681479; 1 more
- Prkcz: (TS22, RNA in situ) PMID:14681479
- Bub1: (TS22, RNA in situ) PMID:14681479
- Gnpnat1: (TS22, RNA in situ) PMID:14681479
- Pank4 (pantothenate kinase 4): (TS22, RNA in situ) PMID:14681479
- Wt1: (TS22, RNA in situ) PMID:14681479
- Upk3a: (TS23, RNA in situ) PMID:21267068
- Cdh20: (TS22, RNA in situ) PMID:14681479
- Snai1: (TS21, RNA in situ) PMID:14697364; (TS21, RNA in situ) PMID:23424071; 2 more
- Agpat3: (TS22, RNA in situ) PMID:14681479
- Ppox: (TS22, RNA in situ) PMID:14681479
- Aff3: (TS22, RNA in situ) PMID:14681479
- Cnih1 (cornichon family AMPA receptor auxiliary protein 1): (TS22, RNA in situ) PMID:14681479
- Acaa2: (TS22, RNA in situ) PMID:14681479
- Ephb3: (TS21, RT-PCR) PMID:20844017; (TS21, RNA in situ) PMID:20844017; 2 more
- Tgfb2: (TS21, RT-PCR) PMID:9839358; (TS21, RT-PCR) PMID:27180663; 7 more
- Calm3: (TS22, RNA in situ) PMID:14681479
- Cyp26a1 (cytochrome P450, family 26, subfamily a, polypeptide 1): (TS22, RNA in situ) PMID:14681479
- Smug1: (TS21, RT-PCR) PMID:17520166
- Lig1: (TS22, RNA in situ) PMID:14681479
- Gnao1: (TS22, RNA in situ) PMID:14681479
- Cstb: (TS22, RNA in situ) PMID:14681479
- Foxc1: (TS20, RNA in situ) PMID:33667029; (TS21, RT-PCR) PMID:33898467
- Ppfibp2: (TS23, RNA in situ) PMID:21267068
- Tnc: (TS23, RNA in situ) PMID:21267068; (TS21, immunohistochemistry) PMID:9482226; 8 more
- Lepr: (TS23, RNA in situ) PMID:21267068
- Eva1c: (TS22, RNA in situ) PMID:14681479
- Irf6: (TS22, RNA in situ) PMID:16245336; (TS21, RNA in situ) PMID:16245336; 2 more
- Mmp25: (TS21, RT-PCR) PMID:20809987; (TS23, western) PMID:20809987; 6 more
- Pola2: (TS22, RNA in situ) PMID:14681479
- Fgf9: (TS22, RNA in situ) PMID:14681479
- P4hb (prolyl 4-hydroxylase, beta polypeptide): (TS21, RT-PCR) PMID:30121012
- Slc36a2: (TS23, RNA in situ) PMID:21267068
- Gmds: (TS21, RT-PCR) PMID:33898467
- Myog: (TS21, RT-PCR) PMID:30121012
- Bmp4: (TS21, RNA in situ) PMID:34047208; (TS21, RNA in situ) PMID:18948417; 4 more
- Tnni3: (TS22, RNA in situ) PMID:14681479
- Acsl1: (TS22, RNA in situ) PMID:14681479
- Abracl: (TS22, RNA in situ) PMID:14681479
- Ryk (receptor-like tyrosine kinase): (TS22, RNA in situ) PMID:14681479
- Lrp6: (TS22, RNA in situ) PMID:14681479
- Cnot1: (TS22, RNA in situ) PMID:14681479
- Smim11: (TS22, RNA in situ) PMID:14681479
- Enc1: (TS22, RNA in situ) PMID:14681479
- Otp: (TS22, RNA in situ) PMID:14681479
- Hoxc6: (TS22, immunohistochemistry) PMID:26718736; (TS21, immunohistochemistry) PMID:26718736
- Colec11 (collectin sub-family member 11): (TS21, immunohistochemistry) PMID:21258343; (TS23, immunohistochemistry) PMID:21258343
- Hoxc4: (TS22, immunohistochemistry) PMID:26718736; (TS21, immunohistochemistry) PMID:26718736
- Dkk2: (TS22, RNA in situ) PMID:14681479
- Sema3a: (TS22, RNA in situ) PMID:14681479
- Fgfr1 (fibroblast growth factor receptor 1): (TS23, immunohistochemistry) PMID:26718736; (TS22, RNA in situ) PMID:18191119; 6 more
- Hspb8: (TS22, RNA in situ) PMID:14681479
- 9130024F11Rik: (TS22, RNA in situ) PMID:17953485; (TS22, RNA in situ) PMID:14681479
- Mir18 (microRNA 18): (TS20, RT-PCR) PMID:22095742; (TS22, RT-PCR) PMID:22095742; 1 more
- Rcan1: (TS22, RNA in situ) PMID:14681479
- Pcdh19 (protocadherin 19): (TS21, RNA in situ) PMID:33898467; (TS21, RT-PCR) PMID:33898467
- Slc27a6: (TS22, RNA in situ) PMID:14681479
- Pdha1: (TS22, RNA in situ) PMID:14681479
- Paqr7: (TS20, RT-PCR) PMID:21574244
- Tacc1: (TS21, RT-PCR) PMID:24206222
- Lancl1: (TS22, RNA in situ) PMID:14681479
- Trps1: (TS22, RT-PCR) PMID:38280850
- Aldh3a2: (TS22, RNA in situ) PMID:14681479
- Plcd1: (TS23, RNA in situ) PMID:21267068
- Ugdh: (TS22, RNA in situ) PMID:14681479
- Mgat2: (TS22, RNA in situ) PMID:14681479
- Acaca: (TS22, RNA in situ) PMID:14681479
- Msx1: (TS19, RNA in situ) PMID:20845426; (TS21, RT-PCR) PMID:21195053; 8 more
- Sox10: (TS22, RNA in situ) PMID:27241892; (TS20, RNA in situ) PMID:27241892; 1 more
- Itgb8: (TS21, RT-PCR) PMID:27180663
- Tcf3: (TS21, RNA in situ) PMID:23424071
- Cd38: (TS22, RNA in situ) PMID:14681479
- B3gat2 (beta-1,3-glucuronyltransferase 2): (TS22, RNA in situ) PMID:14681479
- Thtpa: (TS22, RNA in situ) PMID:14681479
- Rrm2: (TS22, RNA in situ) PMID:14681479

Further genes annotated to more specific terms (137):
- Esrp1 (epithelial splicing regulatory protein 1)
- C2cd3 (C2 calcium-dependent domain containing 3)
- Pbx1 (pre B cell leukemia homeobox 1)
- Actb (actin, beta)
- Krt15 (keratin 15)
- Hoxc5 (homeobox C5)
- Frem1 (Fras1 related extracellular matrix protein 1)
- Dlg1 (discs large MAGUK scaffold protein 1)
- Kcnj2 (potassium inwardly-rectifying channel, subfamily J, member 2)
- Cxcl11 (chemokine (C-X-C motif) ligand 11)
- Mir130b (microRNA 130b)
- Sox18 (SRY (sex determining region Y)-box 18)
- Epha5 (Eph receptor A5)
- Fgf8 (fibroblast growth factor 8)
- Celsr1 (cadherin, EGF LAG seven-pass G-type receptor 1)
- Homer2 (homer scaffolding protein 2)
- Ano3 (anoctamin 3)
- Aspn (asporin)
- Sox7 (SRY (sex determining region Y)-box 7)
- Epha1 (Eph receptor A1)
- Fap (fibroblast activation protein)
- Deup1 (deuterosome assembly protein 1)
- Sox8 (SRY (sex determining region Y)-box 8)
- Foxp1 (forkhead box P1)
- Cbr2 (carbonyl reductase 2)
- Sumo1 (small ubiquitin-like modifier 1)
- Efna1 (ephrin A1)
- Krt14 (keratin 14)
- Pdgfb (platelet derived growth factor subunit B)
- Fyttd1 (forty-two-three domain containing 1)
- Epha6 (Eph receptor A6)
- Cxcr3 (C-X-C motif chemokine receptor 3)
- Flrt2 (fibronectin leucine rich transmembrane protein 2)
- Sox6 (SRY (sex determining region Y)-box 6)
- Egfl6 (EGF-like-domain, multiple 6)
- Bmp7 (bone morphogenetic protein 7)
- Osr2 (odd-skipped related 2)
- Sfrp5 (secreted frizzled-related sequence protein 5)
- H2ax (H2A.X variant histone)
- Wnt9b (WNT family member 9B)
- Bmp5 (bone morphogenetic protein 5)
- Rapgef5 (Rap guanine nucleotide exchange factor (GEF) 5)
- Sox17 (SRY (sex determining region Y)-box 17)
- Krt6 (keratin 6)
- Fgf3 (fibroblast growth factor 3)
- Epha8 (Eph receptor A8)
- Rab23 (RAB23, member RAS oncogene family)
- Rbbp6 (retinoblastoma binding protein 6, ubiquitin ligase)
- Map1lc3a (microtubule-associated protein 1 light chain 3 alpha)
- Cyp2f2 (cytochrome P450, family 2, subfamily f, polypeptide 2)
- Foxo1 (forkhead box O1)
- Ephb4 (Eph receptor B4)
- Smad9 (SMAD family member 9)
- Mir27b (microRNA 27b)
- Osr1 (odd-skipped related transcription factor 1)
- Sdc1 (syndecan 1)
- Sox21 (SRY (sex determining region Y)-box 21)
- Vcl (vinculin)
- Boc (BOC cell adhesion associated, oncogene regulated)
- Timp3 (tissue inhibitor of metalloproteinase 3)
- Itgb2 (integrin beta 2)
- Stat3 (signal transducer and activator of transcription 3)
- Adgre1 (adhesion G protein-coupled receptor E1)
- Gsk3a (glycogen synthase kinase 3 alpha)
- Sema3e (sema domain, immunoglobulin domain (Ig), short basic domain, secreted, (semaphorin) 3E)
- Mir15a (microRNA 15a)
- Sox12 (SRY (sex determining region Y)-box 12)
- Pecam1 (platelet/endothelial cell adhesion molecule 1)
- Amelx (amelogenin, X-linked)
- Appl2 (adaptor protein, phosphotyrosine interaction, PH domain and leucine zipper containing 2)
- Bglap2 (bone gamma-carboxyglutamate protein 2)
- Pik3r1 (phosphoinositide-3-kinase regulatory subunit 1)
- Pdgfa (platelet derived growth factor, alpha)
- Cyria (CYFIP related Rac1 interactor A)
- Pdgfc (platelet-derived growth factor, C polypeptide)
- Ptch2 (patched 2)
- Egfr (epidermal growth factor receptor)
- Lmnb1 (lamin B1)
- Bmpr1b (bone morphogenetic protein receptor, type 1B)
- Ctnna2 (catenin alpha 2)
- Lama3 (laminin, alpha 3)
- Bag6 (BCL2-associated athanogene 6)
- Dtx1 (deltex 1, E3 ubiquitin ligase)
- Jag1 (jagged 1)
- 1700003E16Rik (RIKEN cDNA 1700003E16 gene)
- Smo (smoothened, frizzled class receptor)
- Epha2 (Eph receptor A2)
- Ehmt1 (euchromatic histone methyltransferase 1)
- Bmpr1a (bone morphogenetic protein receptor, type 1A)
- Sox13 (SRY (sex determining region Y)-box 13)
- Lyve1 (lymphatic vessel endothelial hyaluronan receptor 1)
- Wiz (widely-interspaced zinc finger motifs)
- Rere (arginine glutamic acid dipeptide (RE) repeats)
- Becn1 (beclin 1, autophagy related)
- Krt18 (keratin 18)
- Ptn (pleiotrophin)
- Rgs19 (regulator of G-protein signaling 19)
- Sparc (secreted acidic cysteine rich glycoprotein)
- Dll1 (delta like canonical Notch ligand 1)
- Jag2 (jagged 2)
- Fbxo11 (F-box protein 11)
- Trp63 (transformation related protein 63)
- Gas1 (growth arrest specific 1)
- Snai2 (snail family zinc finger 2)
- Anp32b (acidic nuclear phosphoprotein 32 family member B)
- Krt16 (keratin 16)
- Zfp7 (zinc finger protein 7)
- Lrrc23 (leucine rich repeat containing 23)
- Zfp750 (zinc finger protein 750)
- Sema3d (sema domain, immunoglobulin domain (Ig), short basic domain, secreted, (semaphorin) 3D)
- Flrt3 (fibronectin leucine rich transmembrane protein 3)
- Sfi1 (Sfi1 homolog, spindle assembly associated (yeast))
- Srsf1 (serine and arginine-rich splicing factor 1)
- Krt17 (keratin 17)
- Cldn4 (claudin 4)
- Sox4 (SRY (sex determining region Y)-box 4)
- Ihh (Indian hedgehog)
- Eif3h (eukaryotic translation initiation factor 3, subunit H)
- Krt10 (keratin 10)
- Cldn1 (claudin 1)
- Sox5 (SRY (sex determining region Y)-box 5)
- Ceacam1 (CEA cell adhesion molecule 1)
- Sult2a1 (sulfotransferase family 2A, dehydroepiandrosterone (DHEA)-preferring, member 1)
- Disp1 (dispatched RND transporter family member 1)
- Mir200c (microRNA 200c)
- Esrp2 (epithelial splicing regulatory protein 2)
- Gli3 (GLI-Kruppel family member GLI3)
- Gsk3b (glycogen synthase kinase 3 beta)
- Homer3 (homer scaffolding protein 3)
- Alpi (alkaline phosphatase, intestinal)
- Rdh10 (retinol dehydrogenase 10 (all-trans))
- Pten (phosphatase and tensin homolog)
- Loxl3 (lysyl oxidase-like 3)
- Dynlrb2 (dynein light chain roadblock-type 2)
- Bglap (bone gamma carboxyglutamate protein)
- Spry4 (sprouty RTK signaling antagonist 4)
- Mkx (mohawk homeobox)
